isomerase activity
Saccharomyces cerevisiae S288C, Gene Ontology annotations

Catalysis of the geometric or structural changes within one molecule. Isomerase is the systematic name for any enzyme of EC class 5.

Identifier: GO:0016853
Parent terms: is a catalytic activity
Child terms with annotated genes: racemase and epimerase activity (9); cis-trans isomerase activity (16); intramolecular oxidoreductase activity (19); intramolecular transferase activity (20); intramolecular lyase activity (3); macromolecular conformation isomerase activity (125)
Aspect: molecular function
Evidence codes: IDA direct assay; IEA electronic annotation

Genes annotated directly (1):
- SEC53 (phosphomannomutase SEC53): enables, IDA PMID:3288631

Genes annotated directly: enables, IEA (4):
- GAL10 (bifunctional UDP-glucose 4-epimerase/aldose 1-epimerase)
- YHR210C (aldose 1-epimerase superfamily protein)
- YMR099C (glucose-6-phosphate 1-epimerase)
- YNR071C (aldose 1-epimerase superfamily protein)

Further genes annotated to more specific terms (186):
AIM18 AIM46 AIR2 ARO7 BRR2 CBF5 CHL1 CIK1 CIN8 CPR1 CPR2 CPR3 CPR4 CPR5 CPR6 CPR7 CPR8 CWC27 DBP1 DBP10 DBP2 DBP3 DBP5 DBP6 DBP7
DBP8 DBP9 DCG1 DCI1 DED1 DEG1 DHH1 DHR2 DNA2 DRS1 DYN1 DYN2 ECI1 ECM16 ECM32 EPS1 ERG2 ERG20 ERG7 ESS1 EST3 EUG1 FAL1 FLP1 FMP41
FPR1 FPR2 FPR3 FPR4 GPM1 GPM2 GPM3 HAS1 HCA4 HCS1 HFM1 HIS6 HMI1 HRQ1 IDI1 INO1 IRC20 IRC3 KAR3 KIP1 KIP2 KIP3 LOC1 MAK5 MCM2
MCM3 MCM4 MCM5 MCM6 MCM7 MGM101 MGS1 MIA40 MPD1 MPD2 MPH1 MRH4 MRI1 MSS116 MTR4 MYO1 MYO2 MYO3 MYO4 MYO5 NAM7 NNR1 PAC11 PAP2 PCM1
PDI1 PFK2 PGI1 PGM1 PGM2 PIF1 PMI40 PRM15 PRP16 PRP2 PRP22 PRP28 PRP43 PRP5 PUS1 PUS2 PUS4 PUS5 PUS6 PUS7 PUS9 RAD18 RAD3 RAD5 RAD52
RAD6 RIB2 RKI1 ROK1 RPE1 RPT1 RPT2 RPT3 RPT4 RPT5 RPT6 RRD1 RRD2 RRM3 RRP3 RVB1 RVB2 SAP1 SEN1 SGS1 SKI2 SLH1 SMY1 SPB4 SPO11
SPP382 SRS2 SRY1 SSL2 STH1 SUB2 SUV3 TIF1 TIF2 TIF3 TOP1 TOP2 TOP3 TPI1 TRP1 YEL077C YHL050C YIL177C YJL225C YKU70 YKU80 YLL066C YLL067C YLR419W YML133C
YPR204W YRF1-1 YRF1-2 YRF1-3 YRF1-4 YRF1-5 YRF1-6 YRF1-7 YRF1-8 YTA6 ZIP1
